miR-151-3p
Mus musculus, TargetScan Mouse

Method: predicted from conserved seed matches in 3' UTRs; 8mer sites are usually the strongest, then 7mer-m8 and 7mer-A1

Predicted targets whose best site is 7mer-1a (28):
Elmo1, Ugt8a, Ppp1r16b, Ube2n, Nlrc4, Caln1, Cbll1, Elavl1, Cux1, C1ql2, Adrb2, Unc5b, Nrp1, Zfp704, Ncor2, Mycbp2, Cyld, Pdzd2, Tgfbr1, Strn3, Septin7, Efna3, Top1, Zfp292, Psme3,
Zfp706, Kdm2b, Hoxb4

Predicted targets whose best site is 7mer-m8 (38):
Adamts15 Arhgap23 Brinp3 Clk1 Crk Dusp19 Eif4g2 Fign Hhip Hif1a Hmbox1 Igdcc4 Insr Klf12 Lrrc4c Naa15 Nav3 Nufip2 Pdha1 Plxna4 Preb Prkaa2 Purb Pygb Ranbp17
Rnf138 Rprd2 Smarcad1 Tanc2 Tmem53 Tnik Tomm5 Trp53 Twist1 Ugcg Vamp1 Zc3h14 Zfand5

Predicted targets whose best site is 8mer (55):
Ago2 Akt3 Ankrd28 Ash2l Caskin1 Cdc42bpa Cep95 Chl1 Clasp2 Cped1 Crebrf Cyp1b1 Cyp7b1 Dctn2 Dennd5a Dhrs3 Eif3a Elp4 Enpp1 Erc2 Fxr1 Gdpd2 Ilrun Impa1 Kcna4
Klf6 Lpin2 Maf Nipal2 Npas3 Nsun4 Pak3 Pakap Pfn2 Phip Pitpna Plaa Psmd1 Rc3h1 Rfx3 Rgs3 Serpina10 Setbp1 Six1 Slc2a2 Spag9 St8sia2 Stradb Tbp Tpp2
Trpm3 Upp2 Ythdf3 Zfp317 Zfpm2
